# autosomal dominant isolated macrothrombocytopenia 2

Organism: Mus musculus
Source: Alliance of Genome Resources disease annotations
Evidence codes: IEA electronic annotation

A thrombocytopenia that is characterized by the finding of low platelet numbers and abnormally large platelets with irregular shapes that has material basis in heterozygous mutation in the TUBA8 gene on chromosome 22q11.

Associated genes (1):
- Tuba8 (tubulin, alpha 8): implicated via orthology, IEA based on TUBA8 (Hsa)

Identifier: DOID:0060995
Synonyms: Isolated Macrothrombocytopenia 2, Autosomal Dominant; MACTHC2; TUBA8-RELATED CONDITION
Parent terms: is a autosomal dominant disease; is a Isolated Macrothrombocytopenia
